UGAGAUA
Gallus gallus, miEAA, miRBase Seed family mature

microRNAs (2):
- gga-miR-1452
- gga-miR-6565-5p
